# abnormal Meckel's cartilage morphology

Organism: Xenopus laevis
Source: Xenbase phenotype annotations

Any unspecified morphological anomaly of the Meckel's cartilage, such as, for example, abnormal shape or colour.

Genes whose perturbation gives this phenotype (6):
- atp6v0c.L (ATPase, H+ transporting, lysosomal 16kDa, V0 subunit c L homeolog): mRNA injection PMID:21761475
- atp6v0c.S (ATPase, H+ transporting, lysosomal 16kDa, V0 subunit c S homeolog): mRNA injection PMID:21761475
- hmgn1.L (high mobility group nucleosome binding domain 1 L homeolog): morpholino injection PMID:34478234
- hmgn1.S (high mobility group nucleosome binding domain 1 S homeolog): morpholino injection PMID:34478234
- sobp.L (sine oculis binding protein homolog L homeolog): CRISPR PMID:34414417
- sobp.S (sine oculis binding protein homolog S homeolog): CRISPR PMID:34414417

Identifier: XPO:0102398
Synonyms: abnormal morphology of Meckel's cartilage
